Organism: Mus musculus
Source: Enrichr library Allen Brain Atlas 10x scRNA 2021
Set type: marker genes of a cell type
Resource: https://portal.brain-map.org/

Up-regulated or higher (22):
A330102I10Rik Asph Chd6 Chn2 Dcaf17 Ghr Hcrtr2 Homer2 Hs3st5 Lrp8 Mettl23 Mrpl45 N4bp2l2 Pank1 Pcbp3 Pola1 Pvt1 Resp18 Rpl13a Srgap1 Vldlr Zfp704

Down-regulated or lower (82):
Sez6l, Dnm1, Stx1b, Grid1, Aplp1, Pkig, Ehbp1, Pkm, Plekha5, Scd2, Chn1, Stxbp5l, Dip2c, Nrcam, Abi2, Mapk8ip3, Cadm3, Unc79, Ids, Taf3, Cdh2, Calr, Glrb, Ntrk3, Agbl4,
Wasl, Camk2b, Atp6v1d, Gng13, B3galt1, Ywhaq, Akt3, Cx3cl1, Hp1bp3, Dmd, Slc4a10, Kcnma1, Ppp2r2b, Prkcg, Uchl1, Bbln, Raph1, Dscam, Ptprs, Ppp2r2c, Scn8a, Camk2a, Rock2, Pde1a, Tmeff2,
Sh3bgrl3, Grm7, Mmd, Bmerb1, Epha5, Fut9, Rangap1, Dync1i1, Atrnl1, Fgf12, Dgki, Sult4a1, Smim48, Chd9, Itm2c, Map7d2, Add2, Hspa4l, Cyria, Opcml, Cacna2d3, Pak1, Gria3, Cntn4, Gls,
Reps2, Pde4b, Tuba4a, Unc80, Atp5f1e, Fbxw7, Hycc2

Set: Mouse 17 Pax6
